monoatomic anion homeostasis
Homo sapiens, Harmonizome dataset GO Biological Process Annotations 2023

Any process involved in the maintenance of an internal steady state of anions within an organism or cell. (Gene Ontology, GO_0055081)

Link: http://amigo.geneontology.org/amigo/term/GO_0055081
Set type: biological process
Association: gene-biological process associations from curated gene annotations
Measurement: association by literature curation

Genes (10):
CA12, SLC12A1, SLC12A2, SLC12A3, SLC12A4, SLC12A5, SLC12A6, SLC12A7, SLC12A8, SLC12A9
